EIF3F (Homo sapiens): relations recorded in curated interaction databases

EIF3F interacts with AAR2 (BioGRID) [PMID 28515276]; AATF (BioGRID) [PMID 31363146]; ABCE1 (BioGRID) [PMID 19615732]; ACE2 (IntAct) [PMID 18231581]; ACTB (BioGRID) [PMID 31527668]; ACTG1 (BioGRID) [PMID 31527668]; ACTN4 (BioGRID) [PMID 31527668]; ADRA1B (BioGRID) [PMID 26497985]; AGR2 (IntAct/BioGRID) [PMID 30575818, 32296183]; ALB (BioGRID) [PMID 31527668]; ALDH1A1 (BioGRID) [PMID 31527668]; ANGEL1 (BioGRID) [PMID 24981860]; ANK3 (BioGRID) [PMID 34079125]; ANLN (BioGRID) [PMID 31586073]; ANXA2 (BioGRID) [PMID 31527668]; APP (BioGRID) [PMID 21832049]; ASCC3 (BioGRID) [PMID 19615732]; ATF1 (BioGRID) [PMID 31527668]; ATG16L1 (BioGRID) [PMID 30196744]; ATP1A1 (BioGRID) [PMID 35681168]; ATP6V1A (BioGRID) [PMID 22939629]; ATXN1 (IntAct/BioGRID) [PMID 23275563, 32814053]; AURKA (BioGRID) [PMID 33669244]; BAG6 (IntAct) [PMID 32814053]; BAP1 (BioGRID) [PMID 35446349].
EIF3F interacts with BCAR1 (IntAct) [PMID 28007913]; BCLAF1 (BioGRID) [PMID 31527668]; BMI1 (IntAct/BioGRID) [PMID 34316702]; BRD4 (BioGRID) [PMID 32416067]; BTF3 (BioGRID) [PMID 31527668]; BTG3 (IntAct) [PMID 35914814]; C1orf216 (IntAct/BioGRID) [PMID 32296183]; CANX (BioGRID) [PMID 35271311]; CASP6 (IntAct) [PMID 32814053]; CCDC120 (IntAct/BioGRID) [PMID 32296183]; CCDC196 (IntAct/BioGRID) [PMID 32296183]; CCNA1 (IntAct) [PMID 17353931]; CCND2 (BioGRID) [PMID 27371349]; CD247 (IntAct) [PMID 24502978]; CD74 (IntAct/BioGRID) [PMID 30833792]; CD81 (BioGRID) [PMID 23463506]; CDC42 (BioGRID) [PMID 31478661]; CDK11A (BioGRID) [PMID 12446680, 36736316]; CDK11B (IntAct/BioGRID) [PMID 19245811, 36736316]; CDK19 (HPRD) [PMID 12446680]; CDSN (BioGRID) [PMID 32296183]; CFLAR (IntAct) [PMID 17353931]; CFTR (IntAct/BioGRID) [PMID 26618866, 36012204]; CHD3 (BioGRID) [PMID 28977666]; CHD4 (BioGRID) [PMID 28977666].
EIF3F interacts with CHMP4C (BioGRID) [PMID 31586073]; CIC (BioGRID) [PMID 29844126]; CIT (BioGRID) [PMID 31586073]; CLEC16A (BioGRID) [PMID 36538041]; CLU (BioGRID) [PMID 26988917]; COIL (BioGRID) [PMID 34079125]; COL1A2 (IntAct/BioGRID) [PMID 32296183]; COPS5 (BioGRID) [PMID 26344197, 31950832]; CSNK2A1 (IntAct/BioGRID) [PMID 19615732, 32707033, 36736316]; CSNK2A2 (IntAct/BioGRID) [PMID 19615732, 32707033, 36736316]; CSNK2A3 (BioGRID) [PMID 36736316]; CSNK2B (BioGRID) [PMID 19615732]; CSTPP1 (IntAct/BioGRID) [PMID 26186194, 28514442, 33961781]; CUL3 (BioGRID) [PMID 35563538]; CYCS (IntAct) [PMID 32814053]; CYLD (BioGRID) [PMID 27591049]; DDX1 (BioGRID) [PMID 31527668]; DDX3X (IntAct/BioGRID) [PMID 18628297, 31527668, 35831314]; DDX3Y (BioGRID) [PMID 31527668]; DDX5 (BioGRID) [PMID 31527668]; DDX60 (IntAct/BioGRID) [PMID 30833792]; DKC1 (IntAct/BioGRID/HPRD) [PMID 16169070]; DLD (IntAct/BioGRID) [PMID 29128334]; DMWD (IntAct) [PMID 32814053]; DNALI1 (IntAct) [PMID 32814053].
EIF3F interacts with DNM1L (IntAct/BioGRID) [PMID 29128334]; DOT1L (BioGRID) [PMID 35850772]; DTX1 (BioGRID) [PMID 21124883]; DYRK3 (IntAct/BioGRID) [PMID 32707033]; EEF1A1 (IntAct/BioGRID/HPRD) [PMID 16169070, 31527668]; EFTUD2 (BioGRID) [PMID 28515276]; EGFR (BioGRID) [PMID 24797263]; EIF1B (IntAct/BioGRID) [PMID 17353931]; EIF2AK4 (BioGRID) [PMID 36736316]; EIF3A (IntAct/DIP/BioGRID/HPRD) [PMID 9341143, 9822659, 14519125, 17353931, 18599441, 19245811 and 10 more]; EIF3B (IntAct/DIP/BioGRID/HPRD) [PMID 9822659, 14519125, 18599441, 18628297, 19245811, 19615732 and 11 more]; EIF3C (IntAct/DIP/BioGRID/HPRD) [PMID 9822659, 14519125, 18599441, 19615732, 22939629, 23623729 and 8 more]; EIF3CL (IntAct/BioGRID) [PMID 26186194, 26344197, 28514442, 31527668, 33961781]; EIF3D (IntAct/DIP/BioGRID/HPRD) [PMID 9822659, 14519125, 18599441, 19615732, 22190034, 22939629 and 8 more]; EIF3E (IntAct/DIP/BioGRID/HPRD) [PMID 9822659, 14519125, 17403899, 18599441, 19615732, 22939629 and 9 more]; EIF3FP3 (BioGRID) [PMID 19615732]; EIF3G (IntAct/DIP/BioGRID/HPRD) [PMID 9822659, 14519125, 18599441, 19615732, 22939629, 24981860 and 7 more]; EIF3H (IntAct/DIP/BioGRID/HPRD) [PMID 9822659, 14519125, 18599441, 19615732, 19748344, 22939629 and 9 more]; EIF3I (IntAct/DIP/BioGRID/HPRD) [PMID 9822659, 14519125, 18599441, 19615732, 22939629, 26186194 and 4 more]; EIF3J (IntAct/DIP/BioGRID/HPRD) [PMID 9822659, 14519125, 18599441, 19615732, 23623729]; EIF3K (IntAct/DIP/BioGRID/HPRD) [PMID 14519125, 18599441, 19615732, 22939629, 23623729, 24981860 and 5 more]; EIF3L (IntAct/DIP/BioGRID) [PMID 18599441, 19615732, 22939629, 23623729, 26186194, 26344197 and 4 more]; EIF3M (IntAct/DIP/BioGRID/HPRD) [PMID 16169070, 17403899, 18599441, 19615732, 19748344, 22863883 and 11 more]; EIF4A1 (BioGRID) [PMID 35271311]; EIF4A2 (BioGRID) [PMID 19615732, 24981860, 29395067].
EIF3F interacts with EIF4B (BioGRID) [PMID 19615732, 29228324, 31527668]; EIF4E (IntAct/BioGRID) [PMID 19615732, 24981860, 30573685]; EIF4E2 (IntAct/BioGRID) [PMID 19615732, 28514442]; EIF4EBP1 (BioGRID) [PMID 24981860]; EIF4EBP2 (BioGRID) [PMID 24981860]; EIF4ENIF1 (BioGRID) [PMID 24981860]; EIF4G1 (BioGRID) [PMID 17322308, 19615732, 24248602]; EIF4G2 (BioGRID) [PMID 19615732]; EIF4G3 (BioGRID) [PMID 19615732, 24981860]; EML2 (IntAct/BioGRID) [PMID 32296183]; EP300 (BioGRID) [PMID 33742100]; ERCC6 (BioGRID) [PMID 31722399]; ESR1 (IntAct/BioGRID) [PMID 30573685, 31527615]; ESR2 (BioGRID) [PMID 29509190]; EZH2 (BioGRID) [PMID 27634302, 36517590]; FAM222B (IntAct) [PMID 32296183]; FBXO32 (IntAct/BioGRID) [PMID 18354498, 19073596]; FBXO6 (BioGRID) [PMID 22268729]; FBXW7 (BioGRID) [PMID 29346117]; FLNA (BioGRID) [PMID 31527668]; FN1 (IntAct/BioGRID) [PMID 19738201]; FNDC3A (BioGRID) [PMID 32963011]; FOXO1 (BioGRID) [PMID 36964488]; FUS (BioGRID) [PMID 31527668]; FZR1 (BioGRID) [PMID 33306668].
EIF3F interacts with G3BP1 (BioGRID) [PMID 26777405]; G3BP2 (BioGRID) [PMID 35271311]; GLE1 (IntAct/BioGRID) [PMID 18724935, 24243016]; GSPT1 (BioGRID) [PMID 35271311]; GSTA5 (BioGRID) [PMID 33961781]; GTF2E2 (BioGRID) [PMID 31527668]; GTF2I (BioGRID) [PMID 31527668]; HAX1 (IntAct/BioGRID/HPRD) [PMID 16189514]; HDAC5 (BioGRID) [PMID 21081666]; HDAC6 (BioGRID) [PMID 35676659]; HERC2 (IntAct/BioGRID) [PMID 29426014, 30279242]; HGS (IntAct/BioGRID) [PMID 32296183]; HLA-B (IntAct) [PMID 17353931]; HLA-C (IntAct) [PMID 17353931]; HNRNPA1 (BioGRID) [PMID 31527668]; HNRNPK (BioGRID) [PMID 22457825]; HNRNPU (BioGRID) [PMID 31527668]; HOXA3 (BioGRID) [PMID 31527668]; HRAS (IntAct) [PMID 30194290]; HSP90AA1 (BioGRID) [PMID 31527668]; HSP90AB1 (BioGRID) [PMID 31527668]; HSPA8 (BioGRID) [PMID 31527668]; HSPB1 (IntAct) [PMID 32814053]; HTR1A (BioGRID) [PMID 35199941]; HTR2A (IntAct/DIP/HPRD) [PMID 16537434].
EIF3F interacts with HTRA1 (IntAct) [PMID 21622153]; HTRA2 (IntAct) [PMID 32814053]; HUWE1 (BioGRID) [PMID 25147182]; ICAM1 (BioGRID) [PMID 23463506]; IFI16 (BioGRID) [PMID 31665637]; IGKV2-30 (BioGRID) [PMID 31527668]; IGSF8 (BioGRID) [PMID 23463506]; IMMT (BioGRID) [PMID 19615732]; ITFG1 (BioGRID) [PMID 25437307]; JOSD1 (IntAct/BioGRID) [PMID 26186194, 28514442, 33961781]; JPH3 (IntAct) [PMID 32814053]; JUN (IntAct) [PMID 25609649]; KIF11 (BioGRID) [PMID 31527668]; KIF14 (BioGRID) [PMID 31586073]; KIF1B (IntAct) [PMID 32814053]; KIF23 (BioGRID) [PMID 31586073]; KIF2A (IntAct/BioGRID) [PMID 26496610]; KLF11 (IntAct) [PMID 32814053]; KLF16 (IntAct/BioGRID) [PMID 35140242]; KRAS (IntAct) [PMID 30194290]; KRT1 (BioGRID) [PMID 31527668]; KRT10 (BioGRID) [PMID 31527668]; KRT14 (BioGRID) [PMID 31527668]; KRT16 (BioGRID) [PMID 31527668]; KRT18 (BioGRID) [PMID 31527668].
EIF3F interacts with KRT2 (BioGRID) [PMID 31527668]; KRT6A (BioGRID) [PMID 31527668]; KRT6B (BioGRID) [PMID 31527668]; KRT6C (BioGRID) [PMID 31527668]; KRT8 (BioGRID) [PMID 31527668]; KRT9 (BioGRID) [PMID 31527668]; L1TD1 (IntAct) [PMID 25702638]; LAMP2 (IntAct) [PMID 32814053]; LARP7 (BioGRID) [PMID 29845934]; LCOR (IntAct) [PMID 35914814]; LIN28A (IntAct) [PMID 34816099]; LRRC49 (IntAct/BioGRID) [PMID 26186194, 28514442, 33961781]; MAEL (BioGRID) [PMID 24189637]; MAK (IntAct/BioGRID) [PMID 32707033]; MAP1B (BioGRID) [PMID 31527668]; MAPT (IntAct/BioGRID) [PMID 35063084, 36634849]; MARK3 (IntAct/BioGRID) [PMID 32707033]; MCC (IntAct) [PMID 17353931]; MCM2 (BioGRID) [PMID 25963833]; MCPH1 (BioGRID) [PMID 29150431]; MEPCE (BioGRID) [PMID 29845934]; MKRN2 (IntAct/BioGRID) [PMID 32296183]; MPC2 (BioGRID) [PMID 33961781]; MRPL46 (BioGRID) [PMID 22939629]; MSH4 (IntAct/BioGRID) [PMID 23725059].
EIF3F interacts with MSMO1 (BioGRID) [PMID 22939629]; MTOR (BioGRID/HPRD) [PMID 16541103, 32131492]; MTSS1 (BioGRID) [PMID 35122005]; MYC (BioGRID) [PMID 29467282, 36424410]; MYDGF (IntAct/BioGRID) [PMID 32296183]; MYOZ1 (IntAct/BioGRID) [PMID 32296183]; NDE1 (BioGRID) [PMID 26186194]; NF2 (IntAct) [PMID 32814053]; NFX1 (BioGRID) [PMID 31059266]; NLRP3 (BioGRID) [PMID 33243234]; NONO (BioGRID) [PMID 31527668]; NOTCH1 (BioGRID) [PMID 21124883]; NPM1 (BioGRID) [PMID 35271311]; NR2C2 (BioGRID) [PMID 30463901]; NRAS (IntAct/BioGRID) [PMID 30194290]; NTRK1 (BioGRID) [PMID 25921289]; NUAK1 (IntAct/BioGRID) [PMID 32707033]; NUP54 (IntAct/BioGRID) [PMID 32296183]; NUP58 (IntAct) [PMID 32814053]; ODF2 (IntAct) [PMID 35709258]; OGT (BioGRID) [PMID 32994395]; PBX4 (IntAct/BioGRID) [PMID 32296183]; PCBP1 (BioGRID) [PMID 35102251]; PCNA (IntAct) [PMID 26030842]; PKM (BioGRID) [PMID 31527668].
EIF3F interacts with PKN1 (IntAct/BioGRID) [PMID 32296183]; PLEKHA4 (BioGRID) [PMID 31091453]; PML (BioGRID) [PMID 34795231]; POGZ (IntAct/BioGRID) [PMID 32296183]; POU6F2 (IntAct/BioGRID) [PMID 32296183]; PPIB (BioGRID) [PMID 31527668]; PRC1 (BioGRID) [PMID 31586073]; PRKN (BioGRID) [PMID 35256949, 35509820]; PRMT1 (BioGRID) [PMID 34728620]; PRMT5 (BioGRID) [PMID 31527668]; PRPF40A (IntAct) [PMID 32814053]; PRPF8 (BioGRID) [PMID 28515276]; PRPS1 (IntAct) [PMID 32814053]; PRRC2A (BioGRID) [PMID 19615732]; PRRC2B (IntAct/BioGRID) [PMID 19615732, 26186194, 28514442, 33961781]; PTN (IntAct/BioGRID/HPRD) [PMID 16169070]; PTPN13 (BioGRID) [PMID 31527668]; PTPN14 (BioGRID) [PMID 31527668]; PTPRD (BioGRID) [PMID 31527668]; PTPRN (BioGRID) [PMID 31527668]; PTPRO (BioGRID) [PMID 31527668]; PTPRR (BioGRID) [PMID 31527668]; RAB27A (IntAct/BioGRID) [PMID 30833792]; RAB5A (IntAct/BioGRID) [PMID 31980649]; RABIF (IntAct/BioGRID) [PMID 32296183].
EIF3F interacts with RACK1 (BioGRID) [PMID 35271311]; RAD21 (BioGRID) [PMID 22145905]; RAF1 (IntAct) [PMID 37045861]; RARA (BioGRID) [PMID 35271311]; RBM10 (BioGRID) [PMID 31527668]; RBM39 (BioGRID) [PMID 28302793]; RC3H1 (BioGRID) [PMID 30209976]; RC3H2 (BioGRID) [PMID 30209976]; RECQL4 (BioGRID) [PMID 29229926]; RIN1 (IntAct/BioGRID) [PMID 32296183]; RNF144A (BioGRID) [PMID 29212245]; RNF2 (BioGRID) [PMID 24457600]; RPL10 (BioGRID) [PMID 26496610]; RPS11 (BioGRID) [PMID 35271311]; RPS6KB1 (BioGRID) [PMID 16286006, 24396066]; RTP5 (IntAct/BioGRID) [PMID 32296183]; RTRAF (BioGRID) [PMID 31527668]; SFPQ (BioGRID) [PMID 31527668]; SGK1 (IntAct) [PMID 17353931]; SH3GLB1 (IntAct) [PMID 32814053]; SHBG (BIND/HPRD) [PMID 15862967]; SLC16A11 (IntAct) [PMID 28666119]; SLC25A17 (BioGRID) [PMID 26186194]; SLFN11 (BioGRID) [PMID 33863777]; SMAD9 (BIND/IntAct/BioGRID/HPRD) [PMID 15231748].
EIF3F interacts with SNAI1 (BioGRID) [PMID 29331416]; SOX2 (BioGRID) [PMID 34732716]; SPRED1 (IntAct) [PMID 32814053]; SRP14 (BioGRID) [PMID 35271311]; SRRM2 (BioGRID) [PMID 16159877]; STAT3 (BioGRID) [PMID 31527668]; STIP1 (BioGRID) [PMID 33239621]; SUB1 (BioGRID) [PMID 31527668]; SUOX (IntAct/BioGRID) [PMID 32296183]; SUPT5H (BioGRID) [PMID 31527668]; SUZ12 (BioGRID) [PMID 27634302]; TARDBP (IntAct) [PMID 32814053]; TEX56P (BioGRID) [PMID 32296183]; TFAM (BioGRID) [PMID 31527668]; TIMM10B (IntAct/BioGRID) [PMID 32296183]; TIMM29 (IntAct/BioGRID) [PMID 26186194, 28514442, 33961781]; TMPO (BioGRID) [PMID 28902428]; TP53 (BioGRID) [PMID 29653964]; TPGS1 (IntAct/BioGRID) [PMID 26186194, 28514442, 33961781]; TPT1 (IntAct) [PMID 27607350]; TRAF6 (IntAct) [PMID 17353931]; TRIM28 (BioGRID) [PMID 29955894, 31527668]; TRIM67 (BioGRID) [PMID 36215168]; TSC1 (IntAct) [PMID 17355907]; TUBA1A (BioGRID) [PMID 31527668].
EIF3F interacts with TUBA1B (BioGRID) [PMID 31527668]; TUBA4A (BioGRID) [PMID 31527668]; TUBB (BioGRID) [PMID 31527668]; TUBB3 (IntAct/BioGRID) [PMID 26186194, 28514442]; TUBB4B (BioGRID) [PMID 31527668]; UBC (IntAct/BioGRID) [PMID 16196087, 18354498]; UBE2A (BioGRID) [PMID 28031328]; UBE2DNL (IntAct) [PMID 19549727]; UBQLN2 (BioGRID) [PMID 30442662]; UFL1 (BioGRID) [PMID 32807901]; UPF1 (IntAct) [PMID 18423202]; UQCRQ (BioGRID) [PMID 26186194]; USP14 (BioGRID) [PMID 30425250]; USP3 (BioGRID) [PMID 19615732]; VCL (BIND) [PMID 15163412]; VCP (BioGRID) [PMID 31527668]; VEZF1 (IntAct) [PMID 32296183]; VIM (BioGRID) [PMID 31527668]; VIRMA (BioGRID) [PMID 29507755]; WASHC1 (BioGRID) [PMID 32296183]; WDR48 (BioGRID) [PMID 19615732]; WDR5 (BioGRID) [PMID 33022573]; WEE1 (IntAct/BioGRID) [PMID 32707033]; WFS1 (IntAct) [PMID 32814053]; WWP2 (BioGRID) [PMID 31048545].
EIF3F interacts with XRCC3 (IntAct/BioGRID) [PMID 26496610]; YAP1 (BioGRID) [PMID 29891922]; YWHAZ (IntAct) [PMID 15161933]; ZFP36L2 (BioGRID) [PMID 29449217]; ZNF598 (BioGRID) [PMID 28685749]; ZRANB1 (BioGRID) [PMID 35944360].
EIF3F is in a complex with EIF3A (IntAct/CORUM) [PMID 14519125, 14681455, 16920360, 17322308]; EIF3B (IntAct/CORUM) [PMID 14519125, 14681455, 16920360, 17322308]; EIF3C (IntAct/CORUM) [PMID 14519125, 14681455, 16920360, 17322308]; EIF3D (IntAct/CORUM) [PMID 14519125, 14681455, 16920360, 17322308]; EIF3E (IntAct/CORUM) [PMID 14519125, 14681455, 16920360, 17322308]; EIF3G (IntAct/CORUM) [PMID 14519125, 14681455, 16920360, 17322308]; EIF3H (IntAct/CORUM) [PMID 14519125, 14681455, 16920360, 17322308]; EIF3I (IntAct/CORUM) [PMID 14519125, 14681455, 16920360, 17322308]; EIF3J (IntAct/CORUM) [PMID 14519125, 14681455, 16920360, 17322308]; EIF3K (IntAct/CORUM) [PMID 14519125, 14681455, 16920360, 17322308]; EIF3L (IntAct/CORUM) [PMID 14519125, 14681455, 16920360, 17322308]; EIF3M (IntAct/CORUM) [PMID 14681455, 16920360, 17322308].